inviable tapered vegetative cell
Schizosaccharomyces pombe, PomBase single-locus phenotype annotations

A cell morphology phenotype in which a vegetatively growing cell is inviable, and tapers at one end to a diameter smaller than the other. The cell diameter at the narrow end is smaller than that of a wild-type cell.

Identifier: FYPO:0002111
Synonyms: inviable bottle-shaped vegetative cell; inviable bottle/skittle vegetative cell; inviable skittle-shaped vegetative cell; inviable tapered cell during vegetative growth; lethal; tapered vegetative cell
Parent terms: is a inviable tapered cell; is a inviable vegetative cell with abnormal cell shape
Child terms with annotated genes: inviable elongated tapered vegetative cell (3); inviable small tapered vegetative cell (1)

Genes whose perturbation gives this phenotype (131):
- nam9 (mitochondrial 37S ribosomal protein uS4m): nam9delta (deletion, microscopy) PMID:23697806
- rml2 (mitochondrial 54S ribosomal protein uL2m): rml2delta (deletion, microscopy) PMID:23697806
- mrpl31 (mitochondrial 54S ribosomal protein mL60): mrpl31delta (deletion, microscopy) PMID:23697806
- lyr2 (mitochondrial LYR family protein Lyr2): lyr2delta (deletion, microscopy) PMID:23697806
- mrps16 (mitochondrial ribosomal protein subunit S16): mrps16delta (deletion, microscopy) PMID:23697806
- SPOM_SPAPB17E12.09 (uncharacterized protein): SPAPB17E12.09delta (deletion, microscopy) PMID:23697806
- slm5 (asparagine--tRNA (Asn) ligase Slm5): slm5delta (deletion, microscopy) PMID:23697806
- SPOM_SPAC30C2.03 (uncharacterized protein): SPAC30C2.03delta (deletion, microscopy) PMID:23697806
- dar2 (aspartate--tRNA (Asp) ligase): dar2delta (deletion, microscopy) PMID:23697806
- oct1 (peptidase Oct1): oct1delta (deletion, microscopy) PMID:23697806
- mrpl3 (mitochondrial 54S ribosomal protein mL44): mrpl3delta (deletion, microscopy) PMID:23697806
- mrps9 (mitochondrial 37S ribosomal protein uS9m Mrps9): mrps9delta (deletion, microscopy) PMID:23697806
- tim10 (Tim9-Tim10 complex subunit Tim10): tim10delta (deletion, microscopy) PMID:23697806
- mrpl9 (mitochondrial 54S ribosomal protein uL3m): mrpl9delta (deletion, microscopy) PMID:23697806
- slm3 (tRNA (5-methylaminomethyl-2-thiouridylate)-methyltransferase): slm3delta (deletion, microscopy) PMID:23697806
- msw1 (tryptophan--tRNA (Trp) ligase Msw1): msw1delta (deletion, microscopy) PMID:23697806
- msm1 (methionine--tRNA (Met) ligase): msm1delta (deletion, microscopy) PMID:23697806
- mdj1 (DNAJ domain-containing protein Mdj1): mdj1delta (deletion, microscopy) PMID:23697806
- mrp7 (mitochondrial 54S ribosomal protein bL27m): mrp7delta (deletion, microscopy) PMID:23697806
- mrpl22 (mitochondrial 54S ribosomal protein uL22m): mrpl22delta (deletion, microscopy) PMID:23697806
- rsm25 (mitochondrial 37S ribosomal protein mS23): rsm25delta (deletion, microscopy) PMID:23697806
- pgs1 (CDP-diacylglycerol--glycerol-3-phosphate 3-phosphatidyltransferase): pgs1delta (deletion, microscopy) PMID:23697806
- jac1 (DNAJ domain-containing protein Jac1): jac1delta (deletion, microscopy) PMID:23697806
- SPOM_SPAPB24D3.06C (uncharacterized protein): SPAPB24D3.06cdelta (deletion, microscopy) PMID:23697806
- rrg8 (protein Rgg8): rrg8delta (deletion, microscopy) PMID:23697806
- mrpl20 (mitochondrial 54S ribosomal protein mL58): mrpl20delta (deletion, microscopy) PMID:23697806
- mrps17 (mitochondrial 37S ribosomal protein uS17m): mrps17delta (deletion, microscopy) PMID:23697806
- mrp17 (mitochondrial 37S ribosomal protein bS6m): mrp17delta (deletion, microscopy) PMID:23697806
- mrpl33 (mitochondrial 54S ribosomal protein uL30m): mrpl33delta (deletion, microscopy) PMID:23697806
- gta2 (glutamyl-tRNA amidotransferase beta subunit Gta2): gta2delta (deletion, microscopy) PMID:23697806
- mtg2 (GTPase Mtg2): mtg2delta (deletion, microscopy) PMID:23697806
- mrpl25 (mitochondrial 54S ribosomal protein mL59): mrpl25delta (deletion, microscopy) PMID:23697806
- rim2 (mitochondrial pyrimidine nucleotide transporter): rim2delta (deletion, microscopy) PMID:23697806
- mrpl16 (mitochondrial 54S ribosomal protein uL16m): mrpl16delta (deletion, microscopy) PMID:23697806
- msk1 (lysine--tRNA (Lys) ligase): msk1delta (deletion, microscopy) PMID:23697806
- ups1 (phosphatidic acid transfer protein Ups1): ups1delta (deletion, microscopy) PMID:23697806
- ceo2 (inorganic diphosphatase): ceo2delta (deletion, microscopy) PMID:23697806
- mrp4 (mitochondrial 37S ribosomal protein uS2m): mrp4delta (deletion, microscopy) PMID:23697806
- tim50 (TIM23 translocase complex subunit Tim50): tim50delta (deletion, microscopy) PMID:23697806
- rtc6 (mitochondrial 54S ribosomal protein bL36m): rtc6delta (deletion, microscopy) PMID:23697806
- mhr1 (mitochondrial 54S ribosomal protein mL67): mhr1delta (deletion, microscopy) PMID:23697806
- isa1 (Fe-sulfur protein Isa1): isa1delta (deletion, microscopy) PMID:23697806
- fol3 (folylpolyglutamate synthase): fol3delta (deletion, microscopy) PMID:23697806
- mti2 (translation initiation factor IF-2Mt): mti2delta (deletion, microscopy) PMID:23697806
- rim1 (single-strand DNA-binding protein Rim1): rim1delta (deletion, microscopy) PMID:23697806
- mrpl23 (mitochondrial 54S ribosomal protein uL13m): mrpl23delta (deletion, microscopy) PMID:23697806
- sam50 (sorting and assembly machinery complex subunit Sam50): sam50delta (deletion, microscopy) PMID:23697806
- mrps28 (mitochondrial 37S ribosomal protein uS15m): mrps28delta (deletion, microscopy) PMID:23697806
- crd1 (cardiolipin synthase/ hydrolase fusion protein Crd1;mitochondrial hydrolase, N-terminal portion of Crd1 fusion protein): crd1delta (deletion, microscopy) PMID:23697806
- gta3 (protein Gta3): gta3delta (deletion, microscopy) PMID:23697806
- tom22 (TOM complex subunit Tom22): tom22delta (deletion, microscopy) PMID:23697806
- dia4 (serine--tRNA (Ser) ligase): dia4delta (deletion, microscopy) PMID:23697806
- mia40 (disulfide relay system thiol oxidase subunit Mia40): mia40delta (deletion, microscopy) PMID:23697806
- mrps18 (mitochondrial 37S ribosomal protein uS11m Mrps18): mrps18delta (deletion, microscopy) PMID:23697806
- rsm27 (mitochondrial 37S ribosomal protein mS33): rsm27delta (deletion, microscopy) PMID:23697806
- mrpl24 (mitochondrial 54S ribosomal protein bL28m): mrpl24delta (deletion, microscopy) PMID:23697806
- mgm101 (DNA repair protein): mgm101delta (deletion, microscopy) PMID:23697806
- trz2 (3'-tRNA-processing endonuclease Trz2): trz2delta (deletion, microscopy) PMID:23697806
- mrpl40 (mitochondrial 54S ribosomal protein uL24m): mrpl40delta (deletion, microscopy) PMID:23697806
- SPOM_SPAC24C9.09 (threonine--tRNA (Thr) ligase): SPAC24C9.09delta (deletion, microscopy) PMID:23697806
- mrps26 (protein Mrps26): mrps26delta (deletion, microscopy) PMID:23697806
- tim54 (TIM22 inner membrane protein import complex subunit Tim54): tim54delta (deletion, microscopy) PMID:23697806
- mrpl8 (mitochondrial 54S ribosomal protein bL17m): mrpl8delta (deletion, microscopy) PMID:23697806
- mrx14 (mitochondrial 54S ribosomal protein bL34m): mrx14delta (deletion, microscopy) PMID:23697806
- SPOM_SPCC576.06C (tyrosine--tRNA (Tyr) ligase): SPCC576.06cdelta (deletion, microscopy) PMID:23697806
- aco2 (aconitase/ribosomal domain-containing protein): aco2delta (deletion, microscopy) PMID:23697806
- ism1 (isoleucine--tRNA (Ile) ligase): ism1delta (deletion, microscopy) PMID:23697806
- mdm35 (protein Mdm35): mdm35delta (deletion, microscopy) PMID:23697806
- mrpl6 (mitochondrial 54S ribosomal protein uL6m): mrpl6delta (deletion, microscopy) PMID:23697806
- mam33 (Mam33 family protein): mam33delta (deletion, microscopy) PMID:23697806
- rsm18 (mitochondrial 37S ribosomal protein bS18m): rsm18delta (deletion, microscopy) PMID:23697806
- mrpl15 (mitochondrial 54S ribosomal protein mL57): mrpl15delta (deletion, microscopy) PMID:23697806
- tuf1 (translation elongation factor EF-Tu Tuf1): tuf1delta (deletion, microscopy) PMID:23697806
- mrp20 (mitochondrial 54S ribosomal protein uL23m): mrp20delta (deletion, microscopy) PMID:23697806
- lyr3 (LYR family protein): lyr3delta (deletion, microscopy) PMID:23697806
- mrpl32 (mitochondrial 54S ribosomal protein bL32m): mrpl32delta (deletion, microscopy) PMID:23697806
- SPOM_SPBC3H7.04 (mitochondrial 37S ribosomal protein mS42): SPBC3H7.04delta (deletion, microscopy) PMID:23697806
- mse1 (glutamyl--tRNA (Glu) ligase Mse1): mse1delta (deletion, microscopy) PMID:23697806
- pgr1 (glutathione reductase Pgr1;glutathione-disulfide reductase Pgr1): pgr1delta (deletion, microscopy) PMID:23697806
- mef1 (mitochondrial translation elongation factor G): gfm1delta (deletion, microscopy) PMID:23697806
- mrpl10 (mitochondrial 54S ribosomal protein uL15m): mrpl10delta (deletion, microscopy) PMID:23697806
- til1 (tRNA(Ile)-lysidine synthetase family protein): SPAC12B10.08cdelta (deletion, microscopy) PMID:23697806
- rsm7 (mitochondrial 37S ribosomal protein uS7m): rsm7delta (deletion, microscopy) PMID:23697806
- tim9 (Tim9-Tim10 complex subunit Tim9): tim9delta (deletion, microscopy) PMID:23697806
- vrs2 (valine--tRNA (Val) ligase Vrs2/Vas2): vrs2delta (deletion, microscopy) PMID:23697806
- SPOM_SPAC4G8.09 (leucine--tRNA (Leu) ligase): SPAC4G8.09delta (deletion, microscopy) PMID:23697806
- SPOM_SPBC1861.05 (carbohydrate kinase): SPBC1861.05delta (deletion, microscopy) PMID:23697806
- mrpl28 (mitochondrial 54S ribosomal protein mL40): mrpl28delta (deletion, microscopy) PMID:23697806
- mrpl19 (mitochondrial 54S ribosomal protein uL11m): mrpl19delta (deletion, microscopy) PMID:23697806
- msf1 (phenylalanyl-tRNA synthetase): msf1delta (deletion, microscopy) PMID:23697806
- mrp5 (mitochondrial 37S ribosomal protein uS5m): mrp5delta (deletion, microscopy) PMID:23697806
- sws2 (mitochondrial 37S ribosomal protein uS13m): sws2delta (deletion, microscopy) PMID:23697806
- gta1 (glutamyl-tRNA amidotransferase alpha subunit): gta1delta (deletion, microscopy) PMID:23697806
- rpo41 (RNA polymerase Rpo41): rpo41delta (deletion, microscopy) PMID:23697806
- mrp21 (mitochondrial 37S ribosomal protein bS21m): mrp21delta (deletion, microscopy) PMID:23697806
- img1 (mitochondrial 54S ribosomal protein bL19m): img1delta (deletion, microscopy) PMID:23697806
- mrpl17 (mitochondrial 54S ribosomal protein mL46): mrpl17delta (deletion, microscopy) PMID:23697806
- cym1 (metalloendopeptidase): cym1delta (deletion, microscopy) PMID:23697806
- mrpl7 (mitochondrial 54S ribosomal protein uL5m): mrpl7delta (deletion, microscopy) PMID:23697806
- mrp2 (mitochondrial 37S ribosomal protein uS14m): mrp2delta (deletion, microscopy) PMID:23697806
- mrp10 (mitochondrial 37S ribosomal protein mS37): mrp10delta (deletion, microscopy) PMID:23697806
- SPOM_SPBC15D4.11C (Mam33 family protein): mam3302delta (deletion, microscopy) PMID:23697806
- mtf1 (RNA polymerase-specificity factor Mtf1): mtf1delta (deletion, microscopy) PMID:23697806
- erv1 (sulfhydryl oxidase): erv1delta (deletion, microscopy) PMID:23697806
- coq10 (ubiquinone-binding protein Coq10): coq10delta (deletion, microscopy) PMID:23697806
- tom20 (TOM complex subunit Tom20): tom20delta (deletion, microscopy) PMID:23697806
- mrp11 (mitochondrial 54S ribosomal protein uL10m): mrp11delta (deletion, microscopy) PMID:23697806
- SPOM_SPBC24C6.03 (proline--tRNA (Pro) ligase): SPBC24C6.03delta (deletion, microscopy) PMID:23697806
- yml6 (mitochondrial 54S ribosomal protein uL4m): yml6delta (deletion, microscopy) PMID:23697806
- mrps12 (mitochondrial 37S ribosomal protein uS12m): mrps12delta (deletion, microscopy) PMID:23697806
- mrpl1 (mitochondrial 54S ribosomal protein uL1m): mrpl1delta (deletion, microscopy) PMID:23697806
- ugo1 (transport protein Ugo1): ugo1delta (deletion, microscopy) PMID:23697806
- mrpl27 (mitochondrial ribosomal protein subunit L27): mrpl27delta (deletion, microscopy) PMID:23697806
- mrps8 (mitochondrial 37S ribosomal protein uS8m): mrps8delta (deletion, microscopy) PMID:23697806
- isd11 (Fe-sulfur cluster assembly protein Isd11): isd11delta (deletion, microscopy) PMID:23697806
- mrm202 (2' O-ribose methyltransferase Mrm2-like protein): mrm202delta (deletion, microscopy) PMID:23697806
- mtx2 (metaxin 1): mtx2delta (deletion, microscopy) PMID:23697806
- ggc1 (guanine nucleotide transporter): ggc1delta (deletion, microscopy) PMID:23697806
- rsm19 (mitochondrial 37S ribosomal protein uS19m): rsm19delta (deletion, microscopy) PMID:23697806
- rsm24 (mitochondrial 37S ribosomal protein mS35): rsm24delta (deletion, microscopy) PMID:23697806
- mrpl4 (mitochondrial 54S ribosomal protein uL29m): mrpl4delta (deletion, microscopy) PMID:23697806
- tim14 (TIM23 translocase complex subunit Tim14): pam18delta (deletion, microscopy) PMID:23697806
- tam41 (putative protein Tam41): tam41delta (deletion, microscopy) PMID:23697806
- mrp51 (mitochondrial 37S ribosomal protein bS1m): mrp51delta (deletion, microscopy) PMID:23697806
- mrpl38 (mitochondrial 54S ribosomal protein uL14m Mrpl38): mrpl38delta (deletion, microscopy) PMID:23697806
- mrpl37 (mitochondrial 54S ribosomal protein mL54): mrpl37delta (deletion, microscopy) PMID:23697806
- mrpl35 (mitochondrial ribosomal protein subunit L35): mrpl35delta (deletion, microscopy) PMID:23697806
- oxa102 (translocase Oxa101): oxa102delta (deletion, microscopy) PMID:23697806
- mrpl12 (mitochondrial 54S ribosomal protein bL12m): mrpl12delta (deletion, microscopy) PMID:23697806
- rsm10 (mitochondrial 37S ribosomal protein uS10m): rsm10delta (deletion, microscopy) PMID:23697806
- hsp78 (protein Hsp78): hsp78delta (deletion, microscopy) PMID:23697806

Further genes annotated to more specific terms (4):
- tho1 (THO complex subunit Tho1)
- grx4 (CIA machinery monothiol glutaredoxin Grx4)
- bot1 (mitochondrial ribosomal protein subunit S45)
- pir2 (C2H2-type zinc finger domain-containing protein)
